# Nrn1

Organism: Mus musculus
Source: miEAA, NPInter mature

microRNAs (4):
mmu-miR-342-3p mmu-miR-691 mmu-miR-804 mmu-miR-384-3p
